# TRAF6

Organism: Homo sapiens
Source: Harmonizome dataset Pathway Commons Protein-Protein Interactions
Set type: interacting protein
Association: protein-protein associations from low-throughput or high-throughput protein-protein interaction data
Measurement: association by data aggregation

TNF receptor-associated factor 6, E3 ubiquitin protein ligase. The protein encoded by this gene is a member of the TNF receptor associated factor (TRAF) protein family. TRAF proteins are associated with, and mediate signal transduction from, members of the TNF receptor superfamily. This protein mediates signaling from members of the TNF receptor superfamily as well as the Toll/IL-1 family. Signals from receptors such as CD40, TNFSF11/RANCE and IL-1 have been shown to be mediated by this protein. This protein also interacts with various protein kinases including IRAK1/IRAK, SRC and PKCzeta, which provides a link between distinct signaling pathways. This protein functions as a signal transducer in the NF-kappaB pathway that activates IkappaB kinase (IKK) in response to proinflammatory cytokines. The interaction of this protein with UBE2N/UBC13, and UBE2V1/UEV1A, which are ubiquitin conjugating enzymes catalyzing the formation of polyubiquitin chains, has been found to be required for IKK activation by this protein. This protein also interacts with the transforming growth factor (TGF) beta receptor complex and is required for Smad-independent activation of the JNK and p38 kinases. This protein has an amino terminal RING domain which is followed by four zinc-finger motifs, a central coiled-coil region and a highly conserved carboxyl terminal domain, known as the TRAF-C domain. Two alternatively spliced transcript variants, encoding an identical protein, have been reported. [provided by RefSeq, Feb 2012] (NCBI Entrez Gene Database, 7189)

Genes (599):
ABL1 ACAT2 ACTG1 ACTR2 ACTR3 ADAM17 AHCY AHCYL2 AIMP2 AJUBA AK2 AKR1B1 AKT1 AMBRA1 ANXA2 AP2A1 APEX1 APH1A APH1B APP APPL1 APRT ARAF ARPC2 ARRB1
ARRB2 ASXL2 ATIC ATM ATP2A2 ATP5MF ATP5PB ATP5PO ATP6V1E1 ATXN3 BAG2 BAG3 BAG6 BCL10 BECN1 BEX3 BIRC2 BIRC3 BMPR1B BPNT1 BRI3BP BTF3 BUB3 CACYBP CALCOCO2
CALM1 CALR CAMLG CANX CAPZA1 CAPZB CARD11 CASP4 CASP8 CAV1 CBL CBLB CBR1 CCDC59 CCL20 CCT3 CCT4 CCT5 CCT8 CD14 CD40 CD44 CD81 CDC37 CDC40
CDC42 CEP55 CHUK CNP COPG1 COQ8A CS CSDE1 CSNK1G1 CTPS1 CUL1 CYB5A CYB5B CYCS CYLD DCAF7 DCBLD2 DCXR DDB1 DDX17 DDX21 DDX3X DDX3Y DDX5 DHX9
DIABLO DNAJA1 DUSP29 DYNC1H1 DYNC2I2 ECHS1 ECSIT EDA2R EDAR EDARADD EEF1A1 EEF1A1P5 EEF1A2 EEF1D EIF1AX EIF2AK2 EIF2B1 EIF2B2 EIF2B3 EIF2B4 EIF2B5 EIF2S1 EIF2S3 EIF3E EIF3F
EIF3I EIF3K EIF3M EIF4E EIF4E2 EIF4G1 EIPR1 ELOC EPPK1 ERC1 ERH ERLIN1 ERN1 ESD ESR1 ETF1 ETFA EZR FAAP24 FABP5 FANCD2 FASTKD2 FASTKD5 FHL2 FOXG1
FSCN1 FUS FYN G3BP1 GANAB GARS1 GCN1 GDI2 GLUD1 GMFB GNAI3 GNB2 GOLGA2 GSPT1 GSTM3 GSTO1 GTF2I GXYLT1 HADHA HARS1 HEATR3 HECTD3 HIF1A HMGB2 HNF4A
HNRNPC HNRNPDL HNRNPL HPRT1 HSPA1L HSPA4 HSPA4L HSPA5 HSPA8 HSPA9 HSPB2 HSPE1 HTT HYOU1 IARS1 IER3IP1 IFT54 IGF2R IKBKB IKBKG IL17A IL17RA IL17RB IL1B IL1R1
IL1RAP IL33R IPO7 IQCB1 IQSEC1 IRAK1 IRAK2 IRAK3 IRAK4 IRF3 IRF5 IRF7 IRF8 ITCH ITGB3BP JAK2 KCNQ1 KCTD12 KCTD9 KHSRP KIR2DL4 KPNB1 KRAS LAT LGMN
LRPPRC LRRC59 LY96 MAD1L1 MALT1 MAP2K1 MAP2K3 MAP2K4 MAP2K6 MAP2K7 MAP3K11 MAP3K14 MAP3K3 MAP3K5 MAP3K7 MAP3K8 MAPK10 MAPK11 MAPK14 MAPK8 MAPK9 MAPRE1 MAPT MARCHF5 MARCKS
MARS1 MAST2 MAT2A MAVS MBP MCM3 MCM6 MCM7 MEDAG MIA2 MIF MLEC MOB1A MRPL13 MRPS27 MRTO4 MSN MSR1 MTHFD1 MTOR MTPN MYB MYD88 MYDGF MYL12A
MYL6 MYL6B NAA50 NAP1L1 NASP NCSTN NEDD8 NFATC2IP NFKB1 NFKBIA NGFR NHP2 NLRC3 NLRX1 NME4 NOD1 NOD2 NPEPPS NPM1 NR0B2 NR2C2 NTRK1 NTRK2 NUDT11 NUDT21
NUDT5 NUMBL NUP155 OAS3 OAT OR10J1 OTUB1 OTUB2 OTUD7A OTUD7B PA2G4 PABPC1 PAFAH1B2 PAICS PARK7 PARP1 PCBP1 PCMT1 PCNA PDIA4 PDIA6 PDLIM7 PDPK1 PDS5A PEBP1
PELI1 PELI2 PELI3 PFAS PFKP PFN2 PGD PGRMC1 PHB2 PHPT1 PIN1 PINK1 PLEKHO1 PNO1 PNPT1 POLD1 POLR2H PPIB PPM1G PPP1CC PPP2CB PPP2R1A PPP4C PREP PRKCSH
PRKCZ PRMT1 PRPSAP1 PSEN1 PSEN2 PSENEN PSMA1 PSMA2 PSMA3 PSMA4 PSMA6 PSMB2 PSMB3 PSMB4 PSMB5 PSMB6 PSMC1 PSMC2 PSMC3 PSMC4 PSMC5 PSMC6 PSMD1 PSMD11 PSMD12
PSMD13 PSMD14 PSMD2 PSMD3 PSMD4 PSMD6 PSMD7 PSMD8 PTGES3 PTPN6 RAB10 RAB11A RAB5C RAB7A RAC1 RANBP1 RANBP9 RANGAP1 RAP1A RBBP7 RBCK1 RCAN1 RCC1 RCC2 RCN2
RELA REXO2 RHOC RHPN2 RIDA RIGI RIPK1 RIPK2 RNF114 RNF126 RNF31 RPA3 RPL18A RPL23A RPL24 RPL35 RPL35A RPL36 RPL38 RPS10 RPS11 RPS27A RPS3A RPS9 RPTOR
RRAGC RTN4 RTRAF RUNX1 RUSC1 RUVBL1 RUVBL2 S100A11 SAE1 SAR1A SARM1 SDCBP SDCCAG8 SEC11A SEPTIN11 SEPTIN9 SESTD1 SET SIGIRR SKIC8 SLC16A1 SLIRP SNCA SNRNP200 SNU13
SOCS3 SPHK1 SPOP SQSTM1 SRC SSB ST13 STAMBP STAT1 STAT3 STING1 STIP1 STRADB STRAP STT3A STUB1 SUMO1 SYK TAB1 TAB2 TAB3 TAGLN2 TALDO1 TANK TARDBP
TARS1 TARS3 TAX1BP1 TBCA TBK1 TCP1 TDP2 TFG TFRC TGFBR1 TGFBR2 THRAP3 TICAM1 TICAM2 TIFA TIRAP TJP2 TLR3 TLR4 TLR9 TMBIM6 TMED10 TMEM109 TNFAIP3 TNFRSF11A
TNFRSF13B TNFRSF17 TNFRSF19 TNFRSF1B TNFSF11 TNIK TOLLIP TOMM20 TOMM70 TP53 TPR TRAF1 TRAF2 TRAF3 TRAF3IP2 TRAF4 TRAF5 TRAF7 TRAFD1 TRAIP TRAM1 TRIM17 TRIM25 TRIM28 TRIM37
TRIM38 TRMT112 TSGA10 TSN TUBA1A TUBA1C TUBA3C TUBB TUBB2B TUBB4A TUBB6 TUFM TXN UBA1 UBA2 UBA52 UBB UBC UBE2D1 UBE2D2 UBE2D3 UBE2D4 UBE2E1 UBE2I UBE2L3
UBE2M UBE2N UBE2NL UBE2O UBE2V1 UBE2V2 UBE4A UBOX5 UBR4 UCHL1 UEVLD ULK1 USP1 USP15 USP2 USP21 USP25 USP39 USP4 USP5 USP7 USP9X VARS1 VAT1 VCP
VDAC1 VDAC2 VPS35 VPS51 VPS52 VPS53 VTA1 WDFY3 WDR1 WDR5 WDR82 WRNIP1 WWP1 XIAP XPO5 YARS1 YBX1 YTHDF1 ZC3H12A ZC3H12C ZFAND5 ZMYND11 ZNF675 ZRANB1

Link: http://www.ncbi.nlm.nih.gov/gene/7189
